Organism: Homo sapiens
Source: GenCC gene-disease validity submissions

Genes (5):
- ANKRD26 (ankyrin repeat domain 26): supportive (autosomal dominant, Orphanet) PMID:26175287
- CYCS (cytochrome c, somatic): supportive (autosomal dominant, Orphanet) PMID:18345000 PMID:24326104
- ETV6 (ETS variant transcription factor 6): supportive (autosomal dominant, Orphanet) PMID:27365488
- IKZF5 (IKAROS family zinc finger 5): supportive (autosomal dominant, Orphanet) PMID:31217188
- MASTL (microtubule associated serine/threonine kinase like): supportive (autosomal dominant, Orphanet) PMID:12890928

Disease: autosomal thrombocytopenia with normal platelets
Identifier: MONDO:0015679
